Organism: Drosophila melanogaster
Source: FlyBase gene groups

Tip60 complex (TIP60) (16):
dom, Gas41, Tip60, Brd8, MRG15, Nipped-A, Bap55, rept, MrgBP, pont, Ing3, YL-1, DMAP1, E(Pc), Act87E, Eaf6

Iswi complexes (ISWI) (10):
Nurf-38 Acf E(bx) Chrac-14 tou Chrac-16 Iswi CtBP Caf1-55 CG8677

Ino80 complex (INO80) (7):
- Arp8 (Actin-related protein 8)
- pont (pontin)
- Act5C (Actin 5C)
- Arp5 (Actin-related protein 5)
- Ino80 (INO80 complex subunit)
- rept (reptin)
- pho (pleiohomeotic)

Brahma complexes (BRM) (15):
Bap170, Brd7-9, e(y)3, d4, Act5C, mor, Bap60, brm, Snr1, Bap111, osa, polybromo, Act42A, Bicra, Bap55

Nucleosome remodeling deacetylase complex (NURD) (8):
- Caf1-55 (Chromatin assembly factor 1, p55 subunit)
- MBD-like (Methyl-CpG binding domain protein-like)
- CDK2AP1 (CDK2-associated protein 1)
- MTA1-like (Metastasis associated 1-like)
- HDAC1 (Histone deacetylase 1)
- Mi-2 (Mi-2)
- MEP-1 (MEP-1)
- simj (simjang)

Gene group: Chromatin remodeling complexes (atp-dependent) (REMOD-C)
Identifier: FBgg0000284
Child terms with annotated genes: Tip60 complex (TIP60) (16); Iswi complexes (ISWI) (10); Ino80 complex (INO80) (7); Brahma complexes (BRM) (15); Nucleosome remodeling deacetylase complex (NURD) (8)
